microRNA family: miR-188-5p
Species: Mus musculus
Database: TargetScan Mouse
Method: predicted from conserved seed matches in 3' UTRs; 8mer sites are usually the strongest, then 7mer-m8 and 7mer-A1

Predicted targets whose best site is 7mer-1a (26):
Bend4, Cdv3, Chtf8, Coro2a, Eif4ebp3, Hspa4l, Kif1b, Lin28a, Nfe2l1, Nrg3, Osbpl9, Ppp2ca, Rad51d, Rfx7, Rnf44, Sema4d, Senp1, Slc24a2, Sumo2, Tcf20, Tnfsf4, Tnik, Ube3a, Ubn2, Ubr7,
Zscan29

Predicted targets whose best site is 7mer-m8 (91):
Aak1, Ap1s3, Ap5m1, Arhgap32, Atxn7, Bcl11b, C330018D20Rik, Cdc25b, Cdh20, Col4a4, Cpt1a, Crkl, Ctnnbip1, Cux1, Cxxc5, Cyrib, Ddx19b, Eif4a1, Elk1, Elovl6, Enpp4, Epc2, Ephb2, Esr1, Fam117b,
Fbxo11, Fbxw7, Fnip1, Fzd8, Gatad2b, Gdf11, Ggcx, Glis3, Grhl1, Gucd1, H3f3b, Il13ra1, Ipo5, Ipo7, Klf12, Klf14, Lrrc8c, Lsm12, Lyn, Mafb, Map1lc3b, Map3k3, Mapk8ip2, Mex3a, Mgat3,
Mideas, Nhsl2, Npas3, Ntm, P4hb, Pcmt1, Pde4a, Plxdc2, Prr16, Rab14, Rbm26, Rictor, Rnf111, Rnf185, Rras2, Rsf1, Rsrc2, Selenot, Sema4b, Senp3, Set, Sh3bgrl2, Sim2, Slc15a5, Slitrk4,
Snn, Sos1, Sox4, Spred1, Spred3, Srsf7, Tasor, Tatdn3, Triap1, Trip12, Ube2i, Uchl5, Zbtb1, Zbtb44, Zfhx4, Zfp281

Predicted targets whose best site is 8mer (62):
- Akap8 (A kinase anchor protein 8)
- Arl5b (ADP-ribosylation factor-like 5B)
- Arl8b (ADP-ribosylation factor-like 8B)
- B930094E09Rik (RIKEN cDNA B930094E09 gene)
- Baiap2l1 (BAI1-associated protein 2-like 1)
- Brk1 (BRICK1, SCAR/WAVE actin-nucleating complex subunit)
- C9orf72 (C9orf72, member of C9orf72-SMCR8 complex)
- Casp7 (caspase 7)
- Ccnt2 (cyclin T2)
- Cetn3 (centrin 3)
- Cirsr (corepressor of RBPJ and splicing regulator)
- Cpne8 (copine VIII)
- Cx3cr1 (C-X3-C motif chemokine receptor 1)
- Ddah2 (DDAH family member 2, ADMA independent)
- Dlg5 (discs large MAGUK scaffold protein 5)
- Efnb2 (ephrin B2)
- Esrrg (estrogen-related receptor gamma)
- Fbln7 (fibulin 7)
- Fga (fibrinogen alpha chain)
- Frmd5 (FERM domain containing 5)
- Fubp3 (far upstream element (FUSE) binding protein 3)
- Hdac9 (histone deacetylase 9)
- Hnrnpa2b1 (heterogeneous nuclear ribonucleoprotein A2/B1)
- Igf2bp2 (insulin-like growth factor 2 mRNA binding protein 2)
- Jarid2 (jumonji and AT-rich interaction domain containing 2)
- Klhl33 (kelch-like 33)
- Kmt2c (lysine (K)-specific methyltransferase 2C)
- Kpna3 (karyopherin subunit alpha 3)
- Lcor (ligand dependent nuclear receptor corepressor)
- Lyl1 (lymphoblastomic leukemia 1)
- Macc1 (metastasis associated in colon cancer 1)
- Magi1 (membrane associated guanylate kinase, WW and PDZ domain containing 1)
- Mapk1ip1l (mitogen-activated protein kinase 1 interacting protein 1-like)
- Mbnl1 (muscleblind like splicing regulator 1)
- Mindy2 (MINDY lysine 48 deubiquitinase 2)
- Mplkip (M-phase specific PLK1 intereacting protein)
- Nbea (neurobeachin)
- Nhej1 (non-homologous end joining factor 1)
- Ntmt2 (N-terminal Xaa-Pro-Lys N-methyltransferase 2)
- Pakap (paralemmin A kinase anchor protein)
- Pcdh9 (protocadherin 9)
- Pdik1l (PDLIM1 interacting kinase 1 like)
- Pgm2l1 (phosphoglucomutase 2-like 1)
- Phf3 (PHD finger protein 3)
- Pias2 (protein inhibitor of activated STAT 2)
- Pten (phosphatase and tensin homolog)
- Rap2c (RAP2C, member of RAS oncogene family)
- Rasa1 (RAS p21 protein activator 1)
- Rnf170 (ring finger protein 170)
- Rspo3 (R-spondin 3)
- Slc22a3 (solute carrier family 22 (organic cation transporter), member 3)
- Spag6l (sperm associated antigen 6-like)
- Syncrip (synaptotagmin binding, cytoplasmic RNA interacting protein)
- Tfb1m (transcription factor B1, mitochondrial)
- Timm8b (translocase of inner mitochondrial membrane 8B)
- Tmem39a (transmembrane protein 39a)
- Tmem50b (transmembrane protein 50B)
- Tomm70a (translocase of outer mitochondrial membrane 70A)
- Zbtb20 (zinc finger and BTB domain containing 20)
- Zc3h12c (zinc finger CCCH type containing 12C)
- Zfp185 (zinc finger protein 185)
- Zfp91 (zinc finger protein 91)
